Disease: Adult Malignant Peripheral Nerve Sheath Tumor
Species: Homo sapiens
Database: DisGeNET, all sources
UMLS: C0278622
Class: Neoplastic Process

Score 0.3 or more (1):
- NF1 (neurofibromin 1)

Score below 0.1, mostly text-mined (61):
- CTNNB1 (catenin beta 1)
- EGFR (epidermal growth factor receptor)
- HGF (hepatocyte growth factor)
- HIF1A (hypoxia inducible factor 1 subunit alpha)
- TLE1 (TLE family member 1, transcriptional corepressor)
- TP53 (tumor protein p53)
- ACVRL1 (activin A receptor like type 1)
- AKT1 (AKT serine/threonine kinase 1)
- BCAT1 (branched chain amino acid transaminase 1)
- CCND1 (cyclin D1)
- BRAF (B-Raf proto-oncogene, serine/threonine kinase)
- BUB1B (BUB1 mitotic checkpoint serine/threonine kinase B)
- CD44 (CD44 molecule (IN blood group))
- CDK4 (cyclin dependent kinase 4)
- CHD4 (chromodomain helicase DNA binding protein 4)
- CRABP2 (cellular retinoic acid binding protein 2)
- CTAG1B (cancer/testis antigen 1B)
- DDIT3 (DNA damage inducible transcript 3)
- EFNA3 (ephrin A3)
- EPHB2 (EPH receptor B2)
- ERBB4 (erb-b2 receptor tyrosine kinase 4)
- EYA4 (EYA transcriptional coactivator and phosphatase 4)
- EWSR1 (EWS RNA binding protein 1)
- EZH2 (enhancer of zeste 2 polycomb repressive complex 2 subunit)
- FOXM1 (forkhead box M1)
- FN1 (fibronectin 1)
- MTOR (mechanistic target of rapamycin kinase)
- NRG1 (neuregulin 1)
- IGF1R (insulin like growth factor 1 receptor)
- IL1R1 (interleukin 1 receptor type 1)
- KPNB1 (karyopherin subunit beta 1)
- MDK (midkine)
- MDM2 (MDM2 proto-oncogene)
- MET (MET proto-oncogene, receptor tyrosine kinase)
- MUC4 (mucin 4, cell surface associated)
- MYCN (MYCN proto-oncogene, bHLH transcription factor)
- PAX3 (paired box 3)
- PDGFRA (platelet derived growth factor receptor alpha)
- PF4 (platelet factor 4)
- MAPK1 (mitogen-activated protein kinase 1)
- S100A1 (S100 calcium binding protein A1)
- S100B (S100 calcium binding protein B)
- SLPI (secretory leukocyte peptidase inhibitor)
- SOX9 (SRY-box transcription factor 9)
- SOX10 (SRY-box transcription factor 10)
- SPP1 (secreted phosphoprotein 1)
- SS18 (SS18 subunit of BAF chromatin remodeling complex)
- AURKA (aurora kinase A)
- SYT1 (synaptotagmin 1)
- TYK2 (tyrosine kinase 2)
- VEZF1 (vascular endothelial zinc finger 1)
- PAX8 (paired box 8)
- HMGA2 (high mobility group AT-hook 2)
- COIL (coilin)
- BAP1 (BRCA1 associated deubiquitinase 1)
- CCN5 (cellular communication network factor 5)
- CHSY1 (chondroitin sulfate synthase 1)
- SMUG1 (single-strand-selective monofunctional uracil-DNA glycosylase 1)
- WDR48 (WD repeat domain 48)
- CTAG1A (cancer/testis antigen 1A)
- MIR30A (microRNA 30a)
